G protein-coupled receptor internalization (GO:0002031)
Rattus norvegicus, miEAA, GO Annotations indirect mature

microRNAs (1):
- rno-miR-140-3p
